Organism: Homo sapiens
Source: Harmonizome dataset COSMIC Cell Line Gene CNV Profiles
Set type: cell line
Association: gene-cell line associations by copy number variation of gene across cell lines
Measurement: copy number variation by microarray

Low copy number (24):
KRTAP2-3, KRTAP2-4, MIR548I3, USP17L8, FAM66E, USP17L3, DEFB109B, ZNF705G, OR52N5, DEFB4A, FAM90A7, SPAG11A, FAM90A10, DEFB107B, DEFB107A, DEFB105A, ZNF705B, DEFB104B, DEFB4B, SPAG11B, DEFB106A, DEFB103A, FFAR3, OR52N1

Gene set: SW626
Human, ovary, adenocarcinoma cell line. (BRENDA Tissue and Enzyme Source Ontology, BTO_0001881)
